Supt4a (SPT4A, DSIF elongation factor subunit)
Mus musculus, ChIP-Atlas target genes

Method: ChIP-seq peaks within 1 kb of the transcription start site, averaged over public experiments; at most 1,000 genes are listed

Genes ranked by mean peak score (1000):
Ccnyl1, Asmt, Tob1, Ptms, Mapkapk2, Ipmk, Cpeb2, Arid5a, Dnajb9, Rnf103, P4ha1, Hhex, H4c3, H3c15, H3c14, H2ac19, H2ac18, Crem, Ero1a, Raly, Errfi1, Erf, Oaz1, Plec, Zfand5,
Pim1, Raph1, Cebpb, Slc16a10, Ext1, Zcchc14, Shb, Srsf7, Gtf2a1, Eif1, Zcchc24, Clic4, Nabp1, Zfp36l1, Eif4g2, Tmem243, Jak1, Susd6, Sirt1, Csrnp1, Tra2b, Gxylt1, Kansl1l, Atp2a2, Rnf19b,
Taf13, Atp1a1, Ttc41, Hsp90b1, Tmem183a, Oxr1, Hnrnpa2b1, Cbx3, Mknk2, Arl6ip1, Zfp36l2, Man1a, Dynll2, Calm1, Hacd2, Dnaja1, Pkdcc, Polr2a, Utp14b, Rab43, Acsl3, P4hb, Igfbp4, Lifr, Sub1,
Mtmr10, Vcl, Luzp1, Rybp, Peli1, Ulk2, H4c4, Tnrc6c, Gclc, Ctnnb1, B4galt5, Pcbp2, Psme4, Slc25a33, Arih1, Mphosph9, Mtrfr, H2-L, H2-D1, Arl15, Tpcn1, Drc10, Mertk, Arl4d, Ndel1,
Fus, Rnaset2b, Eef1a1, Ddi2, Man2a1, Klf6, Srsf6, Slc66a1, Mafb, Dhcr24, Akr7a5, Ptp4a1, Ncoa3, Simc1, Ttc7, Fam20c, Dnajc25, Ssbp3, Snrk, Prrc2a, Hspa5, Pdia3, Fkbp4, Catsper2, Trp53inp1,
Hmgcr, Pim3, Kdelr2, Pabpn1, Klf7, Btaf1, Actn4, Ripk2, Sec63, Hapstr1, Nfkbiz, Mapk14, Cnn3, Ugdh, Ppp1r2, Dgat2, H3f3b, Alas1, Cebpd, Cebpa, Acer3, Sik1, Hsp90ab1, Zfp598, Haus1,
Atp5f1a, Nufip2, Ddit4, Aplp2, Hspa8, Zfand6, H2-Q10, Cry2, Slc25a51, Hs6st1, Sesn2, Junb, Sqstm1, Pikfyve, Idh1, Nherf1, Fam53a, Raf1, Stk24, Vegfa, Rhou, Myo6, Iffo2, Pdcd4, H1f4,
Pik3r1, Cirbp, Atp5mc3, Tdrd7, Pxn, Ifrd1, Tle1, Nudt4, Ei24, Rsrp1, Mapk1, Smurf2, Arhgap29, Gadd45a, Rassf3, Ern1, Aff4, Sympk, Oxsm, Ngly1, Foxa3, Slc5a3, Mrps6, Pdlim5, Amfr,
Gpat4, Dnajb1, Ric1, Cbx4, Ube2h, Hnrnpab, Degs1, Clu, Notch1, Fkbp5, Pcyox1, Spag9, Taf4, Efhd2, Manf, Esyt2, Zfp568, Zyx, Snx7, Immp2l, Dipk2a, Adipor2, Fzd5, Rnaset2a, Plk2,
Acly, Snx18, Fnip2, Sephs2, Nfkbia, Slc40a1, Fn1, Agpat2, Sanbr, Als2, Amacr, Srsf2, Midn, Mfsd11, Hnrnpa0, Herc2, Slc39a14, Ninj1, Pdk1, Pcx, BC005537, Klhl9, Itm2b, Brap, Acad10,
Tex2, Ranbp9, Gna12, Traf4, Sap18b, Sap18, Jun, Gch1, Cep85l, Kctd12, Calm2, Rpl36al, Mgat2, Dmxl1, Diaph1, Ftl1, Hmga1b, Hmga1, Secisbp2l, Lrrc28, Mtfr1, Smim19, Slc20a2, Foxo1, Rap1b,
Etnk1, Eapp, Lap3, Qtman, Phaf1, Rbm14, Gm21992, Ube2b, Oser1, Pacsin2, Foxo3, Dnajc3, Ppp1r3c, Phlda1, Mat2a, Ing1, Zmym2, Rtf1, Hsp90aa1, Pgrmc1, Ap2a2, Tsnaxip1, Ranbp10, Tpmt, Serinc3,
Kdm1b, Hs3st3b1, Rock2, Irf8, Btg2, Xbp1, Paip2, Msmo1, Ubb, Net1, Lrig1, Tsc22d2, Zfp318, Urgcp, Ube2g1, Ulk1, Unc5b, Stard5, H4c8, Phc2, Pnrc1, Isoc2a, Fdx1, Sc5d, Tsc22d1,
Slc31a1, Ski, Fkbp15, Myo10, Fgfr3, Osbpl8, Styx, Magi3, Gjb2, Atxn7l3b, Tgfbr1, Ints6, Adgra3, Wbp4, Elf1, Habp4, Ppp1r13b, Dhx9, Dennd4b, Mtarc2, Bach1, Ost4, Zyg11b, Tuba4a, Ccng2,
Atp11b, Atg4d, Sptan1, Fth1, Tex14, Psmd11, Mrps24, Pdk2, Dpyd, Crot, Kmt5b, Brd3, Zfand4, Pkp4, Ccdc148, H3f3a, Ddx3x, Id2, Bltp2, Irf6, Bri3, Gpt2, Slc25a42, Setd5, Klf10,
Zfp706, Ttpal, Rbpms, Klhl21, Xylb, Actg1, H2ax, Fasn, Pank2, Adk, Cat, Man1a2, Zfp655, Snx29, Slc25a15, Vma12, Poldip2, Pdlim7, Chka, Tut7, Dusp1, Tubb4b, Pitpnc1, Pcf11, Usp12,
Tango2, Rnf10, Mpc1, Arl4a, Tm9sf3, Rere, Epha2, Fam107b, Eif4ebp2, Fbxo30, Fem1c, Gpcpd1, Edem1, Acss2, Rab5if, Uso1, G3bp2, Cpsf6, Cited2, Tbc1d16, Stat2, Prpf39, Ctsl, Ccdc40, Uspl1,
Nipa2, Sdc4, Neu1, 2300009A05Rik, Tbc1d10a, Mcl1, Fzd7, Elovl2, Cdc42ep1, Bnip3, Eif3a, Ca8, Tmed2, Sppl2a, Phyh, Ogfrl1, Tfrc, Gls, Sorbs1, Insig1, Hexim2, Dnaja2, Ell2, Nrdc, Actb,
Trp53bp2, Txndc11, Snai2, Pole4, Kif1b, Fam53c, Cul1, Atrn, Ubqln1, Sik2, Pdia6, Trp53inp2, Garem1, Rbm39, Brd1, Pptc7, Tob2, Sel1l, Slc25a30, Fam162a, Cnnm4, Mix23, Amd2, Amd1, Snrpd3,
Slc30a9, Larp1b, Gucd1, Arhgef11, Pkd1, 2410002F23Rik, Rnf146, Klf3, Fam222a, Rc3h1, Pih1d1, Brpf3, Aldh16a1, Ppia, Wsb1, Tbc1d8, H2-K1, Ankrd50, Smg1, Hexim1, Ece1, Srrm2, Frmd6, Rnf149, Hpn,
Adpgk, Mpc2, Dcaf6, Atosa, Eml4, Ubr3, Sh2b3, Lypla1, Tmem131l, Cd164, Pgrmc2, Pcna, Nt5dc3, Mllt10, Gpx1, Golph3, Chpt1, Brwd1, Selenot, Tjp1, Shld2, Pnpla8, Pip4p1, Glud1, Glrx5,
Foxk2, Zfp592, Slc72a1, Jag1, Slc18a1, Rbbp6, Otulin, Atp6v1b2, Acad12, Serp1, Eif2a, Drap1, AI837181, Surf4, Stkld1, Psen2, Irs2, Pag1, Lrrc56, Hras, Grb2, Cfap97, Vps37b, Mafk, Lrch3,
Abcd3, Pawr, Hnrnpc, Zfp654, Cggbp1, Ndufaf3, Kctd20, Hmgcs1, G3bp1, Elf2, Dcun1d1, Tpt1, Smad1, Plcb3, Eif5a, Pi4k2a, Herpud2, Hspe1, Hspd1, Ypel5, Srebf1, Rc3h2, Pigl, Pbx2, Ncor1,
Gapdh, Fxr2, Ankrd37, Txnl1, Stk38l, Sgpl1, Sde2, Tmem14c, Gorasp2, Chmp5, Bag1, Tbc1d20, Srsf5, Ralgapa2, Ccdc62, Swap70, Rbbp7, Napa, Naa30, Ppm1b, Zbtb8os, Rbbp4, Pafah1b1, Etv5, H3c13,
H2bc18, Rab3ip, Phf10, Dgkd, Tra2a, Hdac1, Snta1, Rfk, Csrnp2, Oga, Nbeal1, Cnbp, Arf1, H6pd, Zmym5, Rcn2, Plk3, Kpna4, Cdc42, Tle5, Aacs, Tmem170b, Scp2, Tmem64, Mast2,
Zfpm1, Tmf1, Scly, Marchf3, Cpt1a, Capn7, Rsrc2, Rmnd5a, Kntc1, Pbld2, Hnrnph3, Dyrk2, C9orf72, C2cd2l, Aco1, Cgnl1, Ankrd17, Map2k4, Il6st, Arf6, Abca1, Slc12a2, Sfxn1, Sacm1l, Itsn1,
Gnmt, Cryzl1, Baiap2, Hacd3, Adam10, Ndfip1, Otud1, Slc39a10, Pkn2, Fbxl3, Bclaf1, Nadk, Hsf2, Tgoln2, Tgoln1, Sdc1, Gbe1, Arf4, Selenos, Plin2, Drg1, H2az2, Arrdc2, Ahr, Pfn1,
Marchf2, Coro1b, Pcmtd1, Etf1, Gpx4, Slc26a2, Fam8a1, Dennd4c, Cpm, Glcci1, Atf4, Zbtb35, Ptp4a2, Ppp4r2, Cab39, Ywhag, Qki, Znrf2, Zfp36, Pdia4, Tsg101, Setd2, Nt5c2, Grina, Cdkn2aip,
Samtor, Set, Usp25, Tiparp, Rassf8, Lgr4, Kif1c, Inca1, Tent5c, Smim14, Nrf1, Tmem205, Slc27a2, Sdha, Rpl5, Ccdc159, Ccdc127, Krcc1, Higd1a, Zranb1, Mysm1, Fh1, C1galt1, Zfp326, Tpst2,
Tapt1, Slc25a3, Clpx, Acap2, Zfp280d, Rps8, Pcyt2, Gnas, Gfod1, Btg1, Ube2j1, Rpl3, Pias1, Nucleolin, Mlf2, Map1lc3b, Chchd2, Adprh, Rragc, Kcmf1, Baz1a, Trafd1, Tpst1, Plag1, Ggps1,
Bcor, Atp5f1b, Arid4b, Add3, Ubc, Gng12, Gfpt1, Eloa, Hinfp, Depdc7, Uvrag, Prdx1, Map2k1, Pcid2, Cul4a, Zbtb21, Bsg, Ssh2, Sod2, Slc35d2, Nfix, Klhl24, Hykk, Fbxl20, Zbtb44,
Plcxd2, Npc1, Focad, Ncor2, Chuk, Carhsp1, Atp11c, Mia3, Ubxn7, Strbp, Ephx2, Dusp7, Ankrd11, Pik3c2a, Eif4h, Btbd2, Sec62, Sdhaf1, Nploc4, Napepld, Sgk1, Stard10, Srsf3, Iqgap2, B3gnt2,
Polg2, C2cd2, Acadl, Cldn3, Ppp2r5e, Lcat, Zfp106, Hmgb1, Etv3, Rnf216, Pdhb, Lpin2, Rpl7a, Mreg, Med22, Lpgat1, Foxq1, Prxl2c, Pip5k1c, Ets2, Zfp69, Wapl, Tax1bp1, Rapgef6, Mxd1,
Erc1, Ep400, Dlgap4, Chd7, Zfp217, Stat3, Scarb2, Slc25a32, Lin52, Gnai2, Epc1, Dcaf13, Aldh6a1, Sf3b1, Kctd6, Clk4, BC049762, Arl5a, Tmem175, Tent4b, Rhob, Gak, Eef2, Zfc3h1, Thap2,
Rab7, Mef2a, Acot7, Tmem179b, Tasor, Mgrn1, Ktn1, Hnrnph1, Hgsnat, Cxxc5, Peds1, Srp9, Nfyc, Gm45927, Clk2, Zfp800, Slc38a3, Efnb1, Ivns1abp, Ilrun, Cds2, Cd81, Purb, Phf20l1, Dlc1,
5031439G07Rik, Hibadh, Gm9222, Fbxo3, 4931422A03Rik, Sec24a, Adcy9, Stmn1, Zbtb37, Trak1, Slk, Abcb4, Slc38a2, Sigmar1, Rnf115, Polr3c, B2m, Ywhaz, Vcpip1, Tatdn1, Rnd1, Pomgnt1, Nsf, Ndufb9, H4c2,
Arid4a, Yap1, Wdr3, Usp33, Taf12, Rabgef1, Pgp, Jup, Dynlt2a2, Dynlt2a3, Crk, Ermardl2, Wbp1l, Rrbp1, Ppp1r10, Mrps26, Mrps18b, Pitpnb, Irf2bp2, Atrnl1, Rps6, Mmaa, H2bc21, H2ac21, H2ac20,
Ercc5, Rps12, Ier5, Abtb2, Rpl22l1, Idua, Dgkq, Them4, Sp2, Tkt, Rpl14, Mkrn2, Dnm2, Trf, Mapk8, Ilkap, Gadd45g, Bnip2, Atl2, Ybx1, Bltp3b, Mob2, Wipi2, Sgpp1, Ndufa8,
Morn5, Fech, Efnb2, Cdc37l1, Onecut2, Klf11, Slc4a4, Sec31a, Utp4, Tcte3, Sar1a, Mmd, Ermardl1, Glce, Etfa, Efna1, Derpc, Chtf8, Tmbim6, Rplp0, Atp13a3, Tulp4, Spg11, Son, Slc22a23,
Rps10, Gart, Crlf3, Celf1, Acy3, Zmat1, Sntg2, Smc6, Pcif1, Otud3, Mtres1, Gen1, Rhot1, Atf1, Snx3, Hint1, Rabep1, Adap2, Gtf2a2, Yy1, Stim2, Smim10l1, Chd1, Washc4, Stbd1
